Organism: Homo sapiens
Source: Enrichr library Data Acquisition Method Most Popular Genes
Set type: genes that appear most often in gene set libraries or data types
Resource: http://amp.pharm.mssm.edu/Enrichr

Genes (100):
- MYCN (MYCN proto-oncogene, bHLH transcription factor)
- SFMBT2 (Scm like with four mbt domains 2)
- FZD10 (frizzled class receptor 10)
- D630039A03RIK
- MYBL2 (MYB proto-oncogene like 2)
- DKK1 (dickkopf Wnt signaling pathway inhibitor 1)
- KLF2 (KLF transcription factor 2)
- DNAJC6 (DnaJ heat shock protein family (Hsp40) member C6)
- DLX1AS
- FGF5 (fibroblast growth factor 5)
- LEFTY2 (left-right determination factor 2)
- ONECUT1 (one cut homeobox 1)
- SLC15A1 (solute carrier family 15 member 1)
- ID2 (inhibitor of DNA binding 2)
- PTCH1 (patched 1)
- SFRP1 (secreted frizzled related protein 1)
- NRP2 (neuropilin 2)
- POU5F1 (POU class 5 homeobox 1)
- HOXC12 (homeobox C12)
- MSX1 (msh homeobox 1)
- GADD45G (growth arrest and DNA damage inducible gamma)
- TBX3 (T-box transcription factor 3)
- CD24 (CD24 molecule)
- PITX2 (paired like homeodomain 2)
- FGFR2 (fibroblast growth factor receptor 2)
- BCL11B (BCL11 transcription factor B)
- COBL (cordon-bleu WH2 repeat protein)
- FGF15
- OTX2 (orthodenticle homeobox 2)
- HOXB1 (homeobox B1)
- GBX2 (gastrulation brain homeobox 2)
- NR0B1 (nuclear receptor subfamily 0 group B member 1)
- PCDH8 (protocadherin 8)
- MRAS (muscle RAS oncogene homolog)
- HCK (HCK proto-oncogene, Src family tyrosine kinase)
- ESRRB (estrogen related receptor beta)
- CCN1 (cellular communication network factor 1)
- TBX4 (T-box transcription factor 4)
- ASCL2 (achaete-scute family bHLH transcription factor 2)
- DLL1 (delta like canonical Notch ligand 1)
- GATA6 (GATA binding protein 6)
- HOXB13 (homeobox B13)
- PAX6 (paired box 6)
- LRRC2 (leucine rich repeat containing 2)
- FOXA2 (forkhead box A2)
- BCL11A (BCL11 transcription factor A)
- LRRN2 (leucine rich repeat neuronal 2)
- FOXD4 (forkhead box D4)
- GJB3 (gap junction protein beta 3)
- SALL4 (spalt like transcription factor 4)
- TRH (thyrotropin releasing hormone)
- ARL4C (ARF like GTPase 4C)
- SALL3 (spalt like transcription factor 3)
- BMP4 (bone morphogenetic protein 4)
- FOXD3 (forkhead box D3)
- PHC1 (polyhomeotic homolog 1)
- SEZ6 (seizure related 6 homolog)
- GNA14 (G protein subunit alpha 14)
- DMRT1 (doublesex and mab-3 related transcription factor 1)
- DPPA3 (developmental pluripotency associated 3)
- SOX2 (SRY-box transcription factor 2)
- IRX2 (iroquois homeobox 2)
- ZIC2 (Zic family zinc finger 2)
- CRIPTO (cripto, EGF-CFC family member)
- INSM1 (INSM transcriptional repressor 1)
- SOX21 (SRY-box transcription factor 21)
- TCFAP2C
- TCFCP2L1
- ZC3HAV1 (zinc finger CCCH-type containing, antiviral 1)
- DLL4 (delta like canonical Notch ligand 4)
- HS6ST2 (heparan sulfate 6-O-sulfotransferase 2)
- GAD1 (glutamate decarboxylase 1)
- PDGFC (platelet derived growth factor C)
- ST8SIA1 (ST8 alpha-N-acetyl-neuraminide alpha-2,8-sialyltransferase 1)
- NTN1 (netrin 1)
- JAM2 (junctional adhesion molecule 2)
- NANOG (Nanog homeobox)
- RAX (retina and anterior neural fold homeobox)
- KIT (KIT proto-oncogene, receptor tyrosine kinase)
- CXCL12 (C-X-C motif chemokine ligand 12)
- HOXB8 (homeobox B8)
- IGFBP5 (insulin like growth factor binding protein 5)
- CDX2 (caudal type homeobox 2)
- SLC27A2 (solute carrier family 27 member 2)
- TCL1A (TCL1 family AKT coactivator A)
- SOX11 (SRY-box transcription factor 11)
- NEFL (neurofilament light chain)
- HS3ST3B1 (heparan sulfate-glucosamine 3-sulfotransferase 3B1)
- EBF1 (EBF transcription factor 1)
- LEFTY1 (left-right determination factor 1)
- SEMA6A (semaphorin 6A)
- DIDO1 (death inducer-obliterator 1)
- ID3 (inhibitor of DNA binding 3)
- MSX2 (msh homeobox 2)
- INHBB (inhibin subunit beta B)
- IRX3 (iroquois homeobox 3)
- EVX1 (even-skipped homeobox 1)
- LEF1 (lymphoid enhancer binding factor 1)
- SP8 (Sp8 transcription factor)
- PRMT8 (protein arginine methyltransferase 8)

Gene set: Multiple Assays
